regulation of enamel mineralization
Mus musculus, Gene Ontology annotations

Any process that modulates the frequency, rate or extent of enamel mineralization, the deposition of calcium salts in tooth enamel.

Identifier: GO:0070173
Parent terms: is a regulation of tooth mineralization
Regulates: regulates enamel mineralization
Child terms with annotated genes: positive regulation of enamel mineralization (6)
Aspect: biological process
Evidence codes: IDA direct assay; IMP mutant phenotype

Genes annotated directly (2):
- Dicer1 (dicer 1, ribonuclease type III): acts upstream of or within, IMP (regulates enamel mineralization) PMID:20102707
- Dmp1 (dentin matrix protein 1): acts upstream of or within, IDA PMID:16014627

Further genes annotated to more specific terms (6):
- Dspp (dentin sialophosphoprotein)
- Amtn (amelotin)
- Odaph (odontogenesis associated phosphoprotein)
- Enam (enamelin)
- Cftr (CF transmembrane conductance regulator)
- Slc4a2 (solute carrier family 4 (anion exchanger), member 2)
